Set: Mild Mental Retardation
Species: Homo sapiens
Database: Harmonizome dataset DisGeNET Gene-Disease Associations
Link: https://www.disgenet.org/browser/0/1/0/C0026106
Set type: disease
Association: gene-disease associations curated from genetic association studies
Measurement: genetic association by data aggregation from genome-wide association and other genetic association studies

Genes (325):
FBXO31, SZT2, KPNA7, FGD1, MSTO1, SKIC2, TAFA2, DCC, CTNND2, USP7, POMT2, DNAL4, ZEB2, PEX11B, DNMT3A, KIF1C, SLC16A2, LMNB1, RAD51, GORAB, FRRS1L, FIBP, ARHGEF7, CDKL5, OCRL,
LRP5, MGP, LTBP2, CLCN4, RPS23, EXOSC2, ZC4H2, CTSA, SPG11, AMER1, DTNA, FMN2, PTPN11, DHTKD1, CA8, NONO, SLC29A3, FGF14, CLIP1, TBC1D24, EP300, HIRA, BPTF, SHANK1, PNPLA6,
WDR62, MARS1, WASHC4, TRAPPC9, CDK19, APC, SLC2A1, HUWE1, EDC3, FAT4, B4GALNT1, ACOX2, CREBBP, HPRT1, UFD1, CC2D1A, TH, SFXN4, GH1, AASS, ZFR, USP34, ZDHHC24, DHCR7, ALX4,
IQSEC2, SEC24C, TRIO, SKIC3, NRAS, BRAF, TGFB2, NSUN2, MASP1, GRIA3, POMT1, GNAO1, ADA, SOX5, DPYD, PDSS1, PRRT2, HPD, CDKL3, NCKAP1, COG1, HINT1, SMAD3, NR4A2, UBE2A,
CRBN, STAC3, BCOR, CHD7, MCM3AP, B3GALNT2, AIMP1, NAA15, SMC1A, NUP62, MTHFD1, MARS2, CEP290, CAMTA1, THOC2, PIGC, ZMYND11, IL1RAPL1, IRAK1BP1, SPEG, CDK6, AFG3L2, BRWD3, SCAPER, MED25,
HEPACAM, MED23, FBN1, TTN, SBDS, LYPD4, RREB1, PEX10, MAN1B1, SIN3A, OTUD6B, RAB3GAP2, MBOAT7, MTRFR, NFIX, IGF2, SLC25A24, LEMD3, TADA1, CRADD, EYA1, TAF13, SLC45A1, RORB, SHANK3,
RYR1, ACTB, RSRC1, MLYCD, DCX, PUF60, PYCR1, RAF1, SELENOI, ARVCF, TCF4, ERCC8, POMK, GPC3, STK32B, SETBP1, QRICH1, EZR, CTDP1, CD38, SETD5, HMGA2, ANK3, PRSS12, LZTR1,
TTPA, CNKSR2, PNPLA2, GLB1, ERCC4, DCAF17, BMPR1A, SRP54, SRPX2, GRIK2, TUSC3, DISC1, ABCC9, WARS2, ST3GAL3, PAFAH1B1, SARS1, TBX1, BBS1, KCNJ8, ADAR, DAG1, NFE2L2, POMGNT1, GLRA1,
NKX2-1, ATRX, AQP4, GPAA1, IGF1, SLC9A6, PTEN, SMC3, HMGCL, POLR3B, LINS1, RPS6KA3, SLC6A8, GP1BB, TFAP2A, SOX3, GATA4, SOX1, NTRK1, RNF135, MT-ATP6, COX8A, RAI1, DNAJC21, GNE,
PGAP1, POGZ, FTSJ1, MECP2, SPART, HNMT, METTL23, PCDH19, NF1, CDH11, SRY, FKRP, FLNA, DLAT, TCF20, PSMB8, ADAMTS10, KDM5B, TSPYL2, DCPS, KAT6B, SLC35A3, WDR48, NTN1, ERMARD,
SCN1A, CAPN3, NSD1, ARX, SMOX, JMJD1C, TFAP2B, MLC1, CHD2, AGL, ZC3H14, GMPPB, RARS1, AP3B1, BLM, GALT, KCNMA1, C12orf57, GBA2, TSPAN7, TPP1, CHRNA4, PTCH1, ATP2A2, SCYL1,
FERRY3, BSCL2, SOX11, NAGA, LMAN2L, KMT2D, HDAC6, MSMO1, DNAJC12, COG5, TRAPPC8, ANO10, NGF, FLCN, WDFY3, CPLX1, DNAJC3, FGFR2, KIF11, GLI3, AHI1, SMS, AFF2, BIN1, COMT,
PMP22, FMR1, SARDH, MRC1, KCNC3, GNPTG, SUFU, PHF8, SPTBN2, GJB2, NSDHL, ACAT1, TECR, CUX1, PSMD12, PHIP, SHANK2, ARID1B, RTN4RL1, TNIK, POLR3A, CACNA1A, NDST1, POU3F4, DMD
